Gene list: HP_HYPOPLASIA_OF_THE_FEMORAL_HEAD
Species: Homo sapiens
Database: MSigDB 2026.2.Hs, Human Phenotype Ontology
Description: Hypoplasia of the femoral head. Underdevelopment of the femoral head. [https://orcid.org/0000-0002-0736-9199]
Exact source: HP:0008802

Members (5):
- IDUA (alpha-L-iduronidase)
- IFNGR1 (interferon gamma receptor 1)
- IFT54 (intraflagellar transport 54)
- POP1 (POP1 ribonuclease P/MRP subunit)
- SLC26A2 (solute carrier family 26 member 2)
